Gene set: HDAC9-AS1
Species: Homo sapiens
Database: Enrichr library lncHUB lncRNA Co-Expression
Set type: genes whose expression correlates most with the named gene across public RNA-seq samples
Resource: https://amp.pharm.mssm.edu/lnchub/

Genes (100):
- MNDA (myeloid cell nuclear differentiation antigen)
- MYO1F (myosin IF)
- OR13C3 (olfactory receptor family 13 subfamily C member 3)
- CFP (complement factor properdin)
- S100Z (S100 calcium binding protein Z)
- SIRPB2 (signal regulatory protein beta 2)
- TAS2R20 (taste 2 receptor member 20)
- RASGRP4 (RAS guanyl releasing protein 4)
- AGO3 (argonaute RISC catalytic component 3)
- RUNX2 (RUNX family transcription factor 2)
- RGS18 (regulator of G protein signaling 18)
- MPEG1 (macrophage expressed 1)
- CD84 (CD84 molecule)
- CNTRL (centriolin)
- TMEM71 (transmembrane protein 71)
- SPDYE2B (speedy/RINGO cell cycle regulator family member E2B)
- ZNF808 (zinc finger protein 808)
- GCNT7 (glucosaminyl (N-acetyl) transferase family member 7)
- CLEC1B (C-type lectin domain family 1 member B)
- OR4M2 (olfactory receptor family 4 subfamily M member 2)
- TAS2R30 (taste 2 receptor member 30)
- CLEC12B (C-type lectin domain family 12 member B)
- CD300LB (CD300 molecule like family member b)
- ATG16L2 (autophagy related 16 like 2)
- NUTM2G (NUT family member 2G)
- SPDYE6 (speedy/RINGO cell cycle regulator family member E6)
- SPDYE21 (speedy/RINGO cell cycle regulator family member E21)
- MS4A4E (membrane spanning 4-domains A4E)
- MIS18BP1 (MIS18 binding protein 1)
- AGO4 (argonaute RISC component 4)
- BTBD18 (BTB domain containing 18)
- GAB3 (GRB2 associated binding protein 3)
- MYCBP2 (MYC binding protein 2)
- PIK3CG (phosphatidylinositol-4,5-bisphosphate 3-kinase catalytic subunit gamma)
- RC3H1 (ring finger and CCCH-type domains 1)
- TSPAN16 (tetraspanin 16)
- TAS2R13 (taste 2 receptor member 13)
- TAS2R41 (taste 2 receptor member 41)
- MPHOSPH9 (M-phase phosphoprotein 9)
- SPDYE2 (speedy/RINGO cell cycle regulator family member E2)
- CLEC12A (C-type lectin domain family 12 member A)
- ATP8B4 (ATPase phospholipid transporting 8B4 (putative))
- ITGA4 (integrin subunit alpha 4)
- TAS2R46 (taste 2 receptor member 46)
- GPR174 (G protein-coupled receptor 174)
- C11orf21 (chromosome 11 open reading frame 21)
- GAPT (GRB2 binding adaptor protein, transmembrane)
- VPS13C (vacuolar protein sorting 13 homolog C)
- RPA4 (replication protein A4)
- TAS2R43 (taste 2 receptor member 43)
- ANKRD36 (ankyrin repeat domain 36)
- ATAD2B (ATPase family AAA domain containing 2B)
- MEFV (MEFV innate immunity regulator, pyrin)
- GPR52 (G protein-coupled receptor 52)
- BAZ2B (bromodomain adjacent to zinc finger domain 2B)
- JMJD1C (jumonji domain containing 1C)
- SIRPD (signal regulatory protein delta)
- FCN1 (ficolin 1)
- C11orf65 (chromosome 11 open reading frame 65)
- TAS2R60 (taste 2 receptor member 60)
- SPDYE1 (speedy/RINGO cell cycle regulator family member E1)
- NAIP (NLR family apoptosis inhibitory protein)
- PARP8 (poly(ADP-ribose) polymerase family member 8)
- POU5F2 (POU domain class 5, transcription factor 2)
- ARRDC5 (arrestin domain containing 5)
- CCDC200 (coiled-coil domain containing 200)
- GOLGA8K (golgin A8 family member K)
- LILRA1 (leukocyte immunoglobulin like receptor A1)
- DOCK2 (dedicator of cytokinesis 2)
- CD160 (CD160 molecule)
- ANKRD36B (ankyrin repeat domain 36B)
- TET2 (tet methylcytosine dioxygenase 2)
- ZMYM6 (zinc finger MYM-type containing 6)
- ZEB2 (zinc finger E-box binding homeobox 2)
- SPDYE5 (speedy/RINGO cell cycle regulator family member E5)
- SUMO4 (small ubiquitin like modifier 4)
- PHIP (PHIP subunit of CUL4-Ring ligase complex)
- EBLN2 (endogenous Bornavirus like nucleoprotein 2)
- PLCB2 (phospholipase C beta 2)
- HDAC9 (histone deacetylase 9)
- NPIPB9 (nuclear pore complex interacting protein family member B9)
- NCKAP1L (NCK associated protein 1 like)
- TAS2R50 (taste 2 receptor member 50)
- IKZF1 (IKAROS family zinc finger 1)
- USP15 (ubiquitin specific peptidase 15)
- OR13D1 (olfactory receptor family 13 subfamily D member 1)
- WDFY2 (WD repeat and FYVE domain containing 2)
- ZNF66 (zinc finger protein 66)
- TAS2R19 (taste 2 receptor member 19)
- IL17RA (interleukin 17 receptor A)
- OR13C4 (olfactory receptor family 13 subfamily C member 4)
- SPDYE16 (speedy/RINGO cell cycle regulator family member E16)
- ANKRD44 (ankyrin repeat domain 44)
- BIN2 (bridging integrator 2)
- EVI2B (ecotropic viral integration site 2B)
- GOLGA8H (golgin A8 family member H)
- HACD4 (3-hydroxyacyl-CoA dehydratase 4)
- SPDYE9 (speedy/RINGO cell cycle regulator family member E9)
- CD33 (CD33 molecule)
- NPIPB5 (nuclear pore complex interacting protein family member B5)
